# A band

Organism: Rattus norvegicus
Source: Gene Ontology annotations
Aspect: cellular component
Evidence codes: IBA biological aspect of ancestor; IDA direct assay; IEA electronic annotation; ISO sequence orthology; ISS sequence or structural similarity

The dark-staining region of a sarcomere, in which myosin thick filaments are present; the center is traversed by the paler H zone, which in turn contains the M line.

Genes annotated directly (18):
- Myl2 (myosin light chain 2): located in, IEA
- Myl4 (myosin, light chain 4): is active in, IBA | located in, ISO
- Ttn (titin): located in, ISO
- Mybpc3 (myosin binding protein C3): located in, ISO
- Klhl40 (kelch-like family member 40): is active in, IBA | located in, IEA; ISO
- S100a1 (S100 calcium binding protein A1): located in, IDA PMID:11156445
- Rpl6 (ribosomal protein L6): located in, IDA PMID:2188648
- Rpl17 (ribosomal protein L17): located in, IDA PMID:2188648
- Ryr2 (ryanodine receptor 2): located in, IDA PMID:17627991
- Ank2 (ankyrin 2): located in, ISO
- Rpl7 (ribosomal protein L7): located in, IDA PMID:2188648
- Ppp1r12a (protein phosphatase 1, regulatory subunit 12A): is active in, IBA | located in, ISS; ISO
- Ank1 (ankyrin 1): located in, IDA PMID:9664041
- Rpl4 (ribosomal protein L4): located in, IDA PMID:2188648
- Rpl15 (ribosomal protein L15): located in, IDA PMID:2188648
- Hdac4 (histone deacetylase 4): located in, IDA PMID:18250163
- Unc45b (unc-45 myosin chaperone B): located in, IEA
- Ppp1r12b (protein phosphatase 1, regulatory subunit 12B): is active in, IBA | located in, ISO

Genes annotated directly: located in, IEA; ISO (6):
- Kat2b (lysine acetyltransferase 2B)
- Lmod3 (leiomodin 3)
- Myh1 (myosin heavy chain 1)
- Myh2 (myosin heavy chain 2)
- Myl3 (myosin light chain 3)
- Myl7 (myosin light chain 7)

Further genes annotated to more specific terms (24):
Aldoa, Atp2a1, Bbs5, Cmya5, Cryab, Dst, Fhl2, Hspb1, Klhl41, Lmod2, Lrrc39, Mybpc1, Mybpc2, Mybph, Myom1, Myom2, Myom3, Nbr1, Obscn, Ppp2r5a, Smpx, Smtnl1, Sptbn1, Trim63

Identifier: GO:0031672
Synonyms: A disc; anisotropic disc; Q disc; transverse disc
Parent terms: is a cellular anatomical structure; part of sarcomere
Child terms with annotated genes: M band (28); H zone (2)
